beta-catenin destruction complex
Canis lupus familiaris, Gene Ontology annotations

A cytoplasmic protein complex containing glycogen synthase kinase-3-beta (GSK-3-beta), the adenomatous polyposis coli protein (APC), and the scaffolding protein axin, among others; phosphorylates beta-catenin, targets it for degradation by the proteasome.

Identifier: GO:0030877
Synonyms: APC-Axin-1-beta-catenin complex; Axin-APC-beta-catenin-GSK3B complex; BDC; beta-catenin degradation complex
Parent terms: is a intracellular protein-containing complex; is a catalytic complex
Aspect: cellular component
Evidence codes: IBA biological aspect of ancestor; IEA electronic annotation; ISS sequence or structural similarity

Genes annotated directly (4):
- CTNNB1 (catenin beta 1): part of, IEA; ISS
- DACT1 (dishevelled binding antagonist of beta catenin 1): colocalizes with, IEA
- LOC479600 (beta-catenin-interacting protein 1): part of, IEA
- LZIC (leucine zipper and CTNNBIP1 domain containing): part of, IEA

Genes annotated directly: part of, IBA; IEA (5):
- APC (APC regulator of WNT signaling pathway)
- APC2 (APC regulator of WNT signaling pathway 2)
- AXIN1 (axin 1)
- AXIN2 (axin 2)
- GSK3B (glycogen synthase kinase 3 beta)
